Organism: Homo sapiens
Source: DisGeNET, curated associations
Class: Disease or Syndrome

Associated genes (23):
- BDKRB1 (bradykinin receptor B1): score 0.30; CTD; 1 papers
- BDKRB2 (bradykinin receptor B2): score 0.30; CTD; 1 papers
- CNR1 (cannabinoid receptor 1): score 0.30; CTD; 1 papers
- GRM1 (glutamate metabotropic receptor 1): score 0.30; CTD; 1 papers
- GRM2 (glutamate metabotropic receptor 2): score 0.30; CTD; 1 papers
- GRM3 (glutamate metabotropic receptor 3): score 0.30; CTD; 1 papers
- GRM4 (glutamate metabotropic receptor 4): score 0.30; CTD; 1 papers
- GRM5 (glutamate metabotropic receptor 5): score 0.30; CTD; 1 papers
- KCNC4 (potassium voltage-gated channel subfamily C member 4): score 0.30; CTD; 1 papers
- KDR (kinase insert domain receptor): score 0.30; CTD; 1 papers
- MT-CO3 (mitochondrially encoded cytochrome c oxidase III): score 0.30; CTD; 1 papers
- NPY (neuropeptide Y): score 0.30; CTD; 1 papers
- NPY2R (neuropeptide Y receptor Y2): score 0.30; CTD; 1 papers
- P2RX4 (purinergic receptor P2X 4): score 0.30; CTD; 1 papers
- P2RX7 (purinergic receptor P2X 7): score 0.30; CTD; 2 papers
- SLC1A1 (solute carrier family 1 member 1): score 0.30; CTD; 1 papers
- SLC12A2 (solute carrier family 12 member 2): score 0.30; CTD; 1 papers
- TEK (TEK receptor tyrosine kinase): score 0.30; CTD; 1 papers
- VDR (vitamin D receptor): score 0.30; CTD; 1 papers
- VEGFA (vascular endothelial growth factor A): score 0.30; CTD; 1 papers
- TRPV1 (transient receptor potential cation channel subfamily V member 1): score 0.30; CTD; 1 papers
- SLIT2 (slit guidance ligand 2): score 0.30; CTD; 1 papers
- SLC12A5 (solute carrier family 12 member 5): score 0.30; CTD; 1 papers

Disease: Uncinate Epilepsy
UMLS: C0014558
